gga-miR-1577
Gallus gallus, miRDB v6.0

Method: targets predicted by MirTarget, scored from 50 to 100; a score above 80 is most likely real

Predicted targets, score 80 to 90 (12):
A1CF, ADIPOQ, AUTS2, BCLAF1, CHRNB3, CLDN1, FAM185A, MEF2A, ST18, TMEM154, TNFAIP6, ZFP511

Predicted targets, score 90 to 100 (2):
- ELAVL1 (ELAV like RNA binding protein 1)
- KLHL35 (kelch like family member 35)

Transcript models since retired from RefSeq, score 80 or more (8):
- XM_004947758
- XM_015276846
- XM_015278705
- XM_015280411
- XM_015288544
- XM_015299669
- XM_015299670
- XM_015302343
